Organism: Homo sapiens
Source: miEAA, miRPathDB GO Biological process mature

microRNAs (44):
- hsa-miR-22-3p
- hsa-miR-138-5p
- hsa-miR-145-5p
- hsa-miR-200c-3p
- hsa-miR-21-5p
- hsa-miR-221-3p
- hsa-miR-140-5p
- hsa-miR-205-5p
- hsa-miR-206
- hsa-miR-200b-3p
- hsa-miR-29b-3p
- hsa-miR-18a-5p
- hsa-miR-126-3p
- hsa-miR-218-5p
- hsa-miR-891b
- hsa-miR-29c-3p
- hsa-miR-29a-3p
- hsa-miR-23b-3p
- hsa-miR-199a-5p
- hsa-miR-548ac
- hsa-miR-365a-3p
- hsa-miR-135a-5p
- hsa-miR-96-5p
- hsa-miR-548d-3p
- hsa-miR-548z
- hsa-miR-27a-3p
- hsa-miR-378a-3p
- hsa-miR-195-5p
- hsa-miR-101-3p
- hsa-miR-9-5p
- hsa-miR-429
- hsa-miR-548bb-3p
- hsa-miR-494-3p
- hsa-miR-106a-5p
- hsa-miR-153-3p
- hsa-miR-34a-5p
- hsa-miR-155-5p
- hsa-miR-548h-3p
- hsa-miR-182-5p
- hsa-miR-133b
- hsa-miR-224-5p
- hsa-miR-181a-5p
- hsa-miR-222-3p
- hsa-miR-146a-5p

microRNA set: development of primary sexual characteristics
